hsa-miR-124
Homo sapiens, Harmonizome dataset TargetScan Predicted Nonconserved microRNA Targets

Link: http://www.targetscan.org/cgi-bin/targetscan/vert_70/targetscan.cgi?mirg=hsa-miR-124
Set type: microRNA
Association: target gene-microRNA associations predicted using nonconserved miRNA seed sequences
Measurement: association by computational motif search

Genes (220):
TRIM49C, SLC25A38, TPST2, BCAT1, SLC10A7, TRIM49D1, SHE, TRIM49, CCDC198, IRAK3, LMBRD1, TMC7, ZWINT, ARHGAP28, TNFSF15, HLA-DPB1, KATNA1, TRIM48, ASPRV1, TBX5, TRIM49D2, XKR3, TMLHE, NMNAT1, SHLD2,
DISC1, GMNC, ASB4, FBXO17, RIPK2, APEX2, ABCC3, IAPP, AURKA, CTSH, DHTKD1, CIMIP1, TNFRSF11B, DOCK5, RASSF1, ESRP1, GLRA4, IL9R, SYNPO2, ACP6, CMTM7, ELF4, IFNLR1, RIF1, RAB27A,
ANKS6, ANAPC7, DPP4, WDR76, ANKRD44, RAB3GAP1, CAPN9, CPB2, UQCC5, TMEM218, HSPB7, CST9, ZNF280C, GJB2, RRP15, CYP4V2, ARSG, EFNB2, CLEC5A, SHPK, CCDC121, NUFIP1, LYPD3, QSOX1, ZNF136,
MUC13, STMND1, TMEM35B, ADRB3, MBNL3, MROH1, ABT1, CCN2, SPATA31D3, TXNDC17, C9orf85, CD200R1, SPATA31D4, VWA5A, TSPAN6, USP48, TBX19, DSC1, FA2H, CPA3, COA4, PHF8, ARL13B, PTCD3, TMEM236,
MED20, GRHL2, AXDND1, DIS3, SRSF1, HSPG2, MTAP, SSMEM1, CIBAR2, POFUT2, SUGCT, RIPK4, ADAMTS16, CPOX, SPDL1, TIGAR, ANXA8, POLA1, POT1, LRRC31, TMEM126B, ANXA8L1, GPR119, CLNK, CDCA7L,
DFFB, CLMP, CCDC89, PCDHGA11, RFX6, EOGT, UBQLN3, CRCP, LGSN, GLB1L3, MUC15, BCL2L14, BPNT2, CD5, NBPF15, NBPF11, EPPIN, COPA, RAG1, AGPAT4, KDM4E, DDX52, GALNT7, TET2, MAP3K15,
EHHADH, TRIM29, LEPROT, RAD23B, SCAMP4, CEP44, RAB11A, CYB5R2, INPP4A, NBPF3, IQCE, DLD, YAP1, AKT3, SLITRK4, LAMP2, AP4S1, FMOD, ACSS3, COLEC11, PPP4R4, EEF1AKMT2, RHOG, STARD4, PPDPFL,
LAMB4, ANGPTL1, ST7L, ANO6, RTTN, DDIAS, RAB38, SPCS2, G2E3, TEC, IL7, BCO1, SUMO1, TRIM45, MTCL3, AUNIP, TCEANC, PINK1, NSD3, TSFM, KIAA0408, SMAD5, FBXL5, MTHFSD, SLC5A8,
FAN1, HNRNPU, UTP14C, MYO3A, FIGNL1, UAP1L1, CD207, TDRKH, ERMN, RBM47, RAD51AP1, ILDR1, SLC13A1, C10orf62, UCK1, ZNF586, MRI1, KLHL40, IL10RA, SQSTM1
